# Heart muscle - Neutrophils (cell type enriched in tissue)

Organism: Homo sapiens
Source: Human Protein Atlas

Genes (48):
SELL, PADI4, FGR, NFE2, ICAM3, IL1RN, CMTM2, CLEC4D, ADAM8, ARG1, ITGAX, CD177, TREML2, PADI2, VNN2, AQP9, LILRA5, PGLYRP1, FOLR3, BCL2A1, S100A12, MMP25, MMP9, MEFV, FUT7,
S1PR4, CXCR2, S100P, ZDHHC19, LRG1, SLC26A8, CYP4F3, KCNJ15, S100A8, FCGR3B, CEACAM3, ADGRG3, FPR2, FCAR, IL18RAP, HAL, CSF3R, PROK2, APOBEC3A, CXCR1, FFAR2, MCEMP1, MGAM
